microRNA set: HSD11B2
Species: Homo sapiens
Database: miEAA, NPInter mature

microRNAs (2):
hsa-miR-25-3p, hsa-miR-92a-1-5p
